Organism: Homo sapiens
Source: Harmonizome dataset GO Biological Process Annotations 2025
Set type: biological process
Association: gene-biological process associations from curated gene annotations
Measurement: association by literature curation

Genes (7):
AVPR1B, P2RX4, IL1B, CYP4A11, CYP4F2, PLA2R1, PLA2G10

Gene set: positive regulation of icosanoid secretion
Any process that activates or increases the frequency, rate or extent of the controlled release of an icosanoid from a cell. (Gene Ontology, GO_0032305)
Link: http://amigo.geneontology.org/amigo/term/GO:0032305
